negative regulation of bile acid biosynthetic process (GO:0070858)
Homo sapiens, miEAA, GO Annotations mature

microRNAs (1):
- hsa-miR-33a-5p
